Organism: Macaca mulatta
Source: Gene Ontology annotations
Aspect: molecular function
Evidence codes: IBA biological aspect of ancestor; IEA electronic annotation

Genes annotated directly (3):
- DNAH10 (dynein axonemal heavy chain 10): enables, IEA
- DYNC1H1 (dynein cytoplasmic 1 heavy chain 1): enables, IEA; IBA | contributes to, IEA
- DYNC2H1 (dynein cytoplasmic 2 heavy chain 1): enables, IEA; IBA | contributes to, IEA

Genes annotated directly: enables, IBA; IEA (9):
- DNAH2 (dynein axonemal heavy chain 2)
- DNHD1 (dynein heavy chain domain 1)
- DNAH9 (dynein axonemal heavy chain 9)
- DNAH3 (dynein axonemal heavy chain 3)
- DNAH8 (dynein axonemal heavy chain 8)
- DNAH6 (dynein axonemal heavy chain 6)
- DNAH1 (dynein axonemal heavy chain 1)
- DNAH7 (dynein axonemal heavy chain 7)
- DNAH5 (dynein axonemal heavy chain 5)

GO term: minus-end-directed microtubule motor activity
A motor activity that generates movement along a microtubule toward the minus end, driven by ATP hydrolysis.
Identifier: GO:0008569
Synonyms: ATP-dependent microtubule motor activity, minus-end-directed; ATP-dependent minus-end-directed microtubule motor activity; microtubule motor activity, minus-end-directed; minus-end-directed ATP-dependent microtubule motor activity
Parent terms: is a microtubule motor activity
